Organism: Homo sapiens
Source: Harmonizome dataset TargetScan Predicted Conserved microRNA Targets
Set type: microRNA
Association: target gene-microRNA associations predicted using conserved miRNA seed sequences
Measurement: association by computational motif search

Genes (277):
MSH6, SALL3, IRF2BP2, SAV1, KANSL1, LRRN4CL, REPS1, ATXN3, RAB10, MRPL35, NXPH1, CSTF3, MTF2, SCN11A, SALL1, EWSR1, UBA5, UTP11, NUDT21, POMP, RAB39A, NKX2-4, RORB, TMEM267, GATA2,
MYLK, PLA2G12A, ZZZ3, LMO3, PDIK1L, LIMS1, DENND2C, CXCL3, ZDHHC20, SCHIP1, NSL1, IQCJ-SCHIP1, HBP1, KCNH1, G6PC1, ELF2, CWF19L1, PHC3, SECISBP2L, LSAMP, CITED2, APOBEC2, GRHL3, PDHX, AKT1,
PCSK7, PTBP3, TMEM65, RGS21, LARP1B, ZNRF3, UPK1B, H3-3B, PLD5, AFF3, WASF2, NEXMIF, PDLIM3, CLINT1, LMO4, TMED7, PPP1CC, COL4A4, PPP2R2A, TXLNB, CD96, EGR3, SASH1, CXCL2, RSPO3,
PIP5K1A, FGF9, TIGD6, ITGB1BP1, AKAP6, SHOX2, STYX, CCNG1, SRI, EXOC5, S1PR1, SCAI, SRSF10, CSNK1G3, SLC38A1, LHX2, DLL4, ST18, SFRP2, RCHY1, MOB4, HSPE1-MOB4, UBE2W, CLK4, NRP2,
SLC22A7, SNX13, ABCB10, ATF7, DCUN1D1, GLIS1, NAV2, MME, FAM193B, EXT1, SPIN1, YWHAE, SEC62, TOP2B, DPP6, DPF2, FAF2, LARP1, HNRNPK, LMO7, YTHDF3, TUSC1, MORF4L2, CPT1A, BMERB1,
NFIB, RPS6KA3, NR3C2, TCF3, NLK, ABCA12, NUFIP2, PURA, GPBP1, TMEM237, UST, EYA4, RBM48, GPBP1L1, KRAS, SLC2A12, PLPP3, ZFAND5, NR4A2, GSK3B, CDC42EP4, XPO5, CDV3, ADGRF2P, PANK3,
HEXIM1, LRP6, UBE2D2, C1QTNF1, BAK1, SH3BGRL3, RYBP, FXR1, NDEL1, MEGF9, CRISPLD1, NDN, PCSK2, SLC26A7, MMD, GPR85, PICALM, CTBP1, C1orf52, SCN3B, LGSN, PAM, SLC39A10, ZNF423, VANGL2,
CALM1, NHSL1, UQCC1, YAF2, PARD6A, KLF12, MATR3, PHF20, CRACD, SUMF1, CREBBP, SNAP91, SLC6A6, PPP2CA, STON1, ANKRD13C, BACH2, EBF3, CCNT2, TENT4B, JPT2, KAZN, MAP4K4, GADL1, PDK1,
PPM1D, SZRD1, EIF4E, BNC2, CADM2, TTC28, ZFHX4, BTBD7, NR2F2, GABBR2, UBE2N, LNX2, KCMF1, CRTAP, IPO7, CLASP2, ZMIZ1, BUB3, CPD, ACVR1, LIN7C, NDFIP1, ZC3H12C, ACVR2B, TM9SF3,
SEPHS1, ZEB1, GOSR2, TGFBR3, MSRB3, MPP7, DIXDC1, SLAIN2, PHF8, GJC1, TRIM33, SPRED1, TANC2, MAP1A, COL5A2, DCLK1, FOXK2, BSN, ONECUT2, TBL1XR1, PATJ, CCND2, CREB1, ZEB2, TRPS1,
STRN, PELI2, ZNF148, KCNIP3, ATP1B4, CLYBL, FOXO1, PTGR3, DBT, ACADSB, BCL2, ARHGAP5, TSHZ2, MED12L, KPNA4, CAMTA1, PALM2AKAP2, SH3TC2, ANKRD12, FKBP5, HNRNPU, TMEM242, NFIX, ETV1, RBM12,
TNNI1, BCL11A

Gene set: hsa-miR-409-3p
Link: http://www.targetscan.org/cgi-bin/targetscan/vert_70/targetscan.cgi?mirg=hsa-miR-409-3p
